Organism: Rattus norvegicus
Source: Gene Ontology annotations
Aspect: biological process
Evidence codes: IDA direct assay; IEA electronic annotation; IMP mutant phenotype; ISO sequence orthology; ISS sequence or structural similarity

Genes annotated directly (6):
- Sfxn1 (sideroflexin 1): involved in, ISS; ISO
- Sfxn3 (sideroflexin 3): involved in, IEA
- Slc1a4 (solute carrier family 1 member 4): involved in, IDA PMID:12885409; IMP PMID:15099708; ISO
- Slc1a5 (solute carrier family 1 member 5): involved in, IDA PMID:12885409
- Slc38a2 (solute carrier family 38, member 2): involved in, IDA PMID:15218073
- Slc38a5 (solute carrier family 38, member 5): involved in, IDA PMID:15218073

GO term: L-serine transport
The directed movement of L-serine, the L-enantiomer of 2-amino-3-hydroxypropanoic acid, into, out of or within a cell, or between cells, by means of some agent such as a transporter or pore.
Identifier: GO:0015825
Parent terms: is a L-amino acid transport; is a serine transport
Child terms with annotated genes: L-serine import across plasma membrane (3)
